argininosuccinate lyase activity
Candida albicans SC5314, Gene Ontology annotations

Catalysis of the reaction: N-(L-arginino)succinate = fumarate + L-arginine.

Identifier: GO:0004056
Parent terms: is a amidine-lyase activity
Aspect: molecular function
Evidence codes: IBA biological aspect of ancestor; IMP mutant phenotype

Genes annotated directly (1):
- ARG4 (argininosuccinate lyase): enables, IMP PMID:8194754; IBA
